Organism: Homo sapiens
Source: Harmonizome dataset GO Biological Process Annotations
Set type: biological process
Association: gene-biological process associations from curated gene annotations
Measurement: association by literature curation

Genes (9):
- BCL6 (BCL6 transcription repressor)
- FOXP3 (forkhead box P3)
- HLX (H2.0 like homeobox)
- IL4 (interleukin 4)
- IL4R (interleukin 4 receptor)
- JAK3 (Janus kinase 3)
- RC3H1 (ring finger and CCCH-type domains 1)
- SOCS5 (suppressor of cytokine signaling 5)
- TNFSF4 (TNF superfamily member 4)

Gene set: negative regulation of cd4-positive, alpha-beta t cell differentiation
Any process that stops, prevents, or reduces the frequency, rate, or extent of CD4-positive, alpha-beta T cell differentiation. (Gene Ontology, GO_0043371)
Link: http://amigo.geneontology.org/amigo/term/GO:0043371
